# Nail pits

Organism: Homo sapiens
Source: Human Phenotype Ontology gene annotations

Small (typically about 1 mm or less in size) depressions on the dorsal nail surface.

Genes with this phenotype in their diseases (13):
- AIRE (autoimmune regulator): autoimmune polyendocrine syndrome type 1 (OMIM:240300, 2/9)
- CTSC (cathepsin C): Haim-Munk syndrome (ORPHA:2342, occasional)
- FOXN1 (forkhead box N1): T-B+NK+ severe combined immunodeficiency due to FOXN1 deficiency (ORPHA:169095, very frequent); T-cell immunodeficiency, congenital alopecia, and nail dystrophy (OMIM:601705)
- HLA-C (major histocompatibility complex, class I, C): psoriasis 1 (OMIM:177900)
- IKBKG (inhibitor of nuclear factor kappa B kinase regulatory subunit gamma): incontinentia pigmenti (OMIM:308300)
- KLK11 (kallikrein related peptidase 11): ichthyosis with erythrokeratoderma (OMIM:620507, 2/8)
- LPAR6 (lysophosphatidic acid receptor 6): hypotrichosis 8 (OMIM:278150, occasional)
- MSX1 (msh homeobox 1): tooth and nail syndrome (OMIM:189500)
- TERC (telomerase RNA component): dyskeratosis congenita, autosomal dominant 1 (OMIM:127550)
- TERT (telomerase reverse transcriptase): dyskeratosis congenita, autosomal dominant 1 (OMIM:127550)
- TINF2 (TERF1 interacting nuclear factor 2): Revesz syndrome (OMIM:268130); dyskeratosis congenita, autosomal dominant 1 (OMIM:127550)
- TP63 (tumor protein p63): EEC syndrome (ORPHA:1896, very frequent); ADULT syndrome (ORPHA:978, very frequent); ADULT syndrome (OMIM:103285); 1 more
- UFC1 (ubiquitin-fold modifier conjugating enzyme 1): neurodevelopmental disorder with spasticity and poor growth (OMIM:618076, 1/8)

Identifier: HP:0001803
Synonyms: Nail pitting; Pitted nails
Parent terms: is a Abnormal nail surface
